microRNA set: E2F7
Species: Homo sapiens
Database: miEAA, NPInter mature

microRNAs (39):
- hsa-miR-103a-2-5p
- hsa-miR-10a-3p
- hsa-miR-10b-3p
- hsa-miR-1183
- hsa-miR-125b-5p
- hsa-miR-126-3p
- hsa-miR-129-2-3p
- hsa-miR-181a-3p
- hsa-miR-181b-5p
- hsa-miR-181c-3p
- hsa-miR-181d-5p
- hsa-miR-199b-3p
- hsa-miR-205-3p
- hsa-miR-20a-3p
- hsa-miR-20b-3p
- hsa-miR-21-3p
- hsa-miR-217-5p
- hsa-miR-30a-3p
- hsa-miR-30b-3p
- hsa-miR-30c-1-3p
- hsa-miR-30d-3p
- hsa-miR-30e-3p
- hsa-miR-3152-3p
- hsa-miR-3159
- hsa-miR-320a-3p
- hsa-miR-320b
- hsa-miR-320c
- hsa-miR-320d
- hsa-miR-33b-3p
- hsa-miR-378a-3p
- hsa-miR-507
- hsa-miR-543
- hsa-miR-548u
- hsa-miR-557
- hsa-miR-603
- hsa-miR-605-5p
- hsa-miR-646
- hsa-miR-670-3p
- hsa-miR-873-5p
